Organism: Mus musculus
Source: Enrichr library ENCODE Histone Modifications 2015
Set type: genes marked by a histone modification in a cell type, from ChIP-seq
Resource: http://genome.ucsc.edu/ENCODE/downloads.html

Genes (2000):
0610039K10Rik, 0610040F04Rik, 1110038B12Rik, 1110038F14Rik, 1500009L16Rik, 1700010I14Rik, 1700020N18Rik, 1700028I16Rik, 1700056E22Rik, 1700065D16Rik, 1700101I11Rik, 1700120C14Rik, 1810009A15Rik, 1810021B22Rik, 1810044D09Rik, 2310001K24Rik, 2310009B15Rik, 2310015A10Rik, 2310057M21Rik, 2610316D01Rik, 2610318N02Rik, 2810021J22Rik, 2810405F15Rik, 2900005J15Rik, 2900097C17RIK,
3010001F23Rik, 3110001I22RIK, 3830408C21Rik, 4921536K21Rik, 4930404I05Rik, 4930444P10Rik, 4930509E16Rik, 4930520O04Rik, 4930523C07Rik, 4930555B11Rik, 4931408D14Rik, 4931419H13Rik, 4931440J10Rik, 4933405D12Rik, 4933408J17Rik, 5530601H04Rik, 5730405O15Rik, 5730455P16Rik, 5730522E02Rik, 6430571L13Rik, 9230102K24Rik, 9230112J17Rik, 9230116N13Rik, 9330159M07Rik, 9330175M20Rik,
9430038I01Rik, 9530080O11Rik, 9530082P21Rik, A330023F24Rik, A630001G21Rik, A930001C03Rik, A930007I19Rik, A930011G23Rik, AA388235, Aass, Aatf, Aatk, Abca1, Abca8b, Abcb1a, Abcb6, Abcc5, Abcc9, Abcd2, Abcf1, Abhd16a, Abt1, Acaa1b, Acd, Acer1,
Ccr9, Acot1, Acot11, Acp3, Acss3, Actr1b, Actr3b, Acvr1, Acy3, Acyp2, Adam12, Adam22, Adamts5, Adamtsl4, Adap2, Adcy8, Adgrg2, Adgrl1, Adgrv1, Adh1, Adi1, Adissp, Adm2, Adra2b, Afap1l1,
Agbl4, Agfg2, Ago1, Agpat2, Ahr, AI317395, AI467606, AI836003, Aif1l, Aifm1, AK129341, Akain1, Akap5, Akap8l, Akr1e1, Aldh16a1, Aldh1l1, Aldh3b1, Aldh6a1, Alg14, Alkal1, Alkal2, Alkbh3, Alox12, Alox15,
Alpk1, Amer1, Amigo3, Ankef1, Ankrd27, Ankrd39, Ankrd54, Ankrd6, Ano7, Antkmt, Antxr2, Anxa13, Ap1m1, Apc, Apmap, Apobec1, Aptx, Areg, Arf2, Arf3, Arg1, Arhgap11a, Arhgap18, Arhgap10, Arhgap27os3,
Arhgap28, Arhgap29, Arhgap33, Arhgap35, Arhgef10, Arhgef12, Arhgef16, Arhgef2, Arhgef3, Arhgef38, Arl6, Arl5b, Arl6ip4, Armc10, Armc3, Armc6, Armc9, Armcx4, Armh4, Arpin, Art4, Art5, Artn, Ascc2, Asns,
Astn2, Asxl1, Atad1, Atf6, Atf7, Atf7ip, Atp12a, Atp1a3, Atp1b2, Atp2c1, Atp6v1c2, Atp6v1h, Atp8a2, Atxn7, AV051173, B230119M05Rik, B3galnt2, B3glct, B4galnt2, B4galnt3, B4galt7, B930059L03Rik, Babam2, Bag2, Barx2,
Batf, Bbs12, Bbs4, Bbs5, Bbs7, BC003331, BC005561, BC005764, BC021614, BC021891, BC022687, BC023829, BC051142, BC051628, BC052040, BC053749, BC061194, Bcan, Bcas1, Bche, Bco1, Bhlha15, Bicdl2, Bik, Bkgd,
Bloc1s5, Bmp8b, Bmper, Bms1, Bmyc, Bola3, Borcs8, Bpgm, Brca2, Brd9, Brf2, Brinp2, Bscl2, Bsn, Bst2, Btbd7, Btbd8, Bvht, C130021I20Rik, C1qtnf2, C1qtnf4, Ca5b, Cabcoco1, Cacnb2, Cacng4,
Cage1, Calcrl, Camk2n1, Camkmt, Capn5, Capn9, Caprin2, Casp3, Casp4, Cass4, Castor1, Cav2, Cbarp, Cbx5, Cc2d1a, Ccdc112, Ccdc122, Ccdc13, Ccdc138, Ccdc160, Ccdc28b, Ccdc30, Ccdc40, Ccdc66, Ccdc86,
Ccdc88a, Ccnb2, Ccnt1, Ccp110, Cct6a, Ccz1, Cd274, Cd46, Cd55b, Cd79a, Cd79b, Cda, Cdc14b, Cdc16, Cdc37, Cdc6, Cdca7l, Cdh3, Cdip1, Cdkal1, Cdkl1, Cdyl2, Ceacam18, Ceacam20, Cebpzos,
Cemip, Cenpk, Cenpt, Cenpu, Cenpw, Cep162, Cep41, Cep63, Cep70, Cerkl, Ces2h, Cetn2, Cetn3, Cfap206, Cfap263, Cfap299, Cfap300, Cfap36, Cfap410, Cfap43, Cfap45, Cfap58, Cfap77, Cfap91, Cfap96,
Cfdp1, Cftr, Cgrrf1, Chac1, Chaserr, Chchd3, Chd1l, Chfr, Chrdl1, Chrm2, Chrna3, Chrna4, Chrna7, Chrnb4, Chsy1, Churc1, Cib2, Cidea, Cimip5, Cirbp, Clcn6, Cldn1, Cldn34c1, Clec2e, Clec2l,
Clgn, Clip3, Clmb, Clstn2, Cltb, Cmbl, Cmtr2, Cnbd2, Cnih2, Cnnm2, Cnot6l, Cnst, Cntfr, Cog7, Col27a1, Col4a3, Col6a5, Colec12, Commd1, Cops3, Copz1, Coq3, Cox11, Cox4i2, Coxfa4l3,
Cpeb3, Cped1, Cplane1, Cpne7, Creb5, Crlf1, Crnde, Crot, Crtc1, Cryl1, Cryz, Cs, Cse1l, Csnk1a1, Csnk2a2, Cspg4, Csrnp2, Cstf2, Cstpp1, Ctc1, Cthrc1, Ctu1, Cubn, Cuedc2, Cuta,
Cutal, Cwf19l2, Cx3cr1, Cxcl1, Cxcl10, Cxcl11, Cxxc5, Cyb561, Cyb561d1, Cyb5b, Cyb5d2, Cyb5r1, Ahrr, Cyp20a1, Cyp26a1, Cyp2j9, Cyp2s1, Cyp46a1, Cyp4b1, Cyp4f13, Cyp4f16, Cyyr1, D130017N08Rik, D330050G23Rik, D430019H16Rik,
D430041D05Rik, D630003M21Rik, D630041G03Rik, D630045J12Rik, Dag1, Dagla, Daw1, Dbn1, Dcbld2, Dcdc2a, Dchs1, Dclk2, Dcps, Ddc, Ddit4, Ddx46, Ddx49, Dedd, Cr2, Dennd2a, Denr, Dgat1, Dgkg, Dgkh, Dglucy,
Dhdds, Dhdh, Dhfr, Dhodh, Dhtkd1, Hrh2, Dhx30, Dhx33, Dhx37, Dhx38, Diaph3, Dipk1b, Disp3, Dkkl1, Dlat, Dlg3, Dlg4, Dlgap2, Dmac1, Dmac2, Dmap1, Dmbx1, Dmc1, Dmrt2, Dmxl1,
Dmxl2, Dnaaf3, Dnai3, Dnaja2, Dnajb4, Dnajc10, Dnajc12, Dnajc16, Dnajc4, Dnajc6, Dnali1, Dnm1, Dnttip2, Dock1, Dock2, Dock6, Dok3, Dok7, Dpagt1, Dph2, Dph6, Dpp7, Dpy19l3, Dpyd, Drc2,
Drd1, Drd4, Dsel, Dtd2, Dusp15, Dusp22, Dusp26, Dusp5, Dvl2, Dym, Dync2h1, Dync2li1, Dyrk3, E130006D01Rik, E130304I02Rik, E530011L22Rik, Eaf2, Ech1, Echdc3, Eda2r, Edc3, Edc4, Edem3, Eed, Eef1akmt1,
Eef1akmt2, Efcab12, Efemp1, Efhb, Efhc2, Efhd1, Efl1, Efna4, Efnb3, Egfl6, Egr4, Ehbp1, Eid2, Eif2b1, Eif2s3x, Eif3c, Elapor2, Elf1, Elmod3, Eln, Elovl3, Elp6, Emc9, Emilin1, Eml2,
Eml3, Emx1, Enkd1, Eno2, Ensa, Entrep3, Epha3, Epha7, Ephx3, Epm2a, Ereg, Eri3, Esco1, Espl1, Espn, Esr1, Etfb, Etfbkmt, Ethe1, Etv5, Evc, Exo1, Exoc2, Exoc4, Exosc8,
Extl1, F2rl1, F2rl3, F3, F5, Faap24, Fabp1, Fadd, Fads2, Fads6, Fam131c, Fam151a, Fam151b, Fam168a, Fam171b, Fam184b, Fam241b, Fam3d, Fam53b, Fam81a, Fam89a, Fancf, Far1, Fars2, Fasn,
Fbf1, Fbn2, Fbxo41, Fbxo43, Fbxw11, Fbxw4, Fchsd1, Fgf5, Fgr, Fhit, Fhl1, Fibcd1, Fibin, Filip1, Firre, Fjx1, Fkbp1a, Fkbp7, Fkbpl, Flad1, Flrt3, Flywch1, Flywch2, Fmnl1, Fn3k,
Fndc3c1, Fndc5, Fntb, Fosl1, Fosl2, Foxi3, Foxj2, Foxred2, Fra10ac1, Frem2, Frmd5, Frmd6, Frmd8, Frs2, Fsd1l, Fsip1, Fstl3, FUT10, Fxyd1, Fyn, Fzd2, Fzd9, Fzr1, G6pdx, Gabbr2,
Gabre, Gabrg3, Azin2, Gal, Galc, Galnt11, Galnt14, Galnt5, Ganc, Garem2, Gas2, Gata2, Gata3un, Gbf1, Gbp2, Gbx2, Gchfr, Gdnf, Gem, Gemin6, Gemin7, Gemin8, Gfod2, Gfra1, Gfus,
Ggnbp1, Ggt6, Gins1, Gins3, Gipc3, Gjc2, Gk5, Glb1l2, Glcci1, Glp1r, Glt1d1, Glt8d1, Glt8d2, Gm10778, Gm12522, Gm13031, Gm13446, Gm14379, Gm16702, Gm16894, Gm20257, Gm20554, Gm20556, Gm20754, Gm266,
Gm3230, Gm4285, Gm5134, Gmds, Gmnn, Gnaz, Gnb4, Gne, Gng11, Gng7, Gng8, Gnmt, Gnptab, Gnptg, Golga1, Golt1a, Gorab, Gosr1, Gpc2, Gpd1, Gper1, Gpr108, Gpr155, Gpr156, Gpr162,
Gpr18, Gpr37, Gpr68, Gprasp3, Gprin1, Gps2, Gpt2, Gpx8, Grap, Grb14, Grem1, Grhl1, Grin1, Grk3, Gsc, Gsta4, Gstm7, Gsto2, Gstp1, Gstp2, Gstz1, Gtf2a1, Gtpbp4, Gucy1a2, Gucy2c,
Gusb, Gxylt2, H2-Aa, H2-DMb1, H2-L, H2-Q10, H2-T13, H2-T23, H2-T24, H2ac12, H2ac22, H2ac4, H2bc13, H2bc15, H2bc7, H2bc9, H3c11, H3c2, H3c6, H3c8, H4c14, H4c8, Haao, Haghl, Has2,
Haus2, Haus3, Hcfc1r1, Hcn3, Hcrtr2, Hdac11, Hdac8, Hdhd3, Hdx, Hells, Helq, Hexa, Hey1, Hfm1, Hhip, Hint2, Hint3, Hmbox1, Hopx, Hoxd1, Hoxd3, Hoxd3os1, Hpdl, Hpf1, Hps5,
Hpse, Hs3st6, Hsbp1, Hsd17b11, Hsd17b2, Hsf4, Hsh2d, Hsp90b1, Hspa4l, Htr7, Htra1, Hus1, Hyal1, Ice2, Id4, Idh3a, Idi1, Ifi27l2a, Ifi44, Ifit1bl2, Ifitm10, Ifitm3, Ift172, Ift22, Ift25,
Ift56, Ift57, Ift74, Igf1r, Igsf10, Igsf9, Il12rb1, Il12rb2, Il18, Il1r1, Il20ra, Il22ra1, Il27, Il2rb, Il4i1b, Ildr1, Ildr2, Ilf2, Ino80b, Ino80c, Inpp1, Inpp5b, Insc, Insrr, Insyn1,
Ints1, Ipo11, Ipo5, Ipo7, Ipo8, Iqcb1, Iqgap3, Irak4, Irf2bp1, Irf4, Isg15, Isg20, Isl2, Itfg2, Itga2, Itga7, Itga8, Itga9, Itgb7, Itm2a, Itpa, Itsn1, Jazf1, Jcad, Jdp2,
Jmjd1c, Kank1, Kansl2, Katnal2, Katnb1, Kbtbd12, Kbtbd4, Kbtbd6, Kbtbd7, Kcnb1, Kcng3, Kcnh6, Kcnip3, Kcnj11, Kcnj3, Kcnj5, Kcnj8, Kcnn1, Kcnq1, Kcnt1, Kcp, Kdr, Khdrbs2, Khsrp, Kif11,
Kif21b, Kif22, Kif24, Kif3c, Kif6, Klc3, Klf14, Klf8, Klhdc1, Klhl29, Klhl32, Klhl36, Klhl4, Knop1, Krcc1, Kremen2, Krt7, Krtcap2, Ksr2, Ky, Lama3, Lamc1, Larp6, Ldaf1, Ldb2,
Ldhd, Ldlrad3, Leng8, Leprot, Lgmn, Lgr6, Lhfpl3, Lhx1, Lhx1os, Tbx1, Lix1l, Lmtk2, Loxl4, Lpar1, Lpar4, Lpcat1, Lpxn, Lrfn1, Lrfn3, Lrig2, Lrp3, Lrpap1, Lrrc14, Lrrc23, Lrrc49,
Lrrc57, Lsamp, Ltbp4, LTO1, Ly75, Lynx1, Lypla2, Lyrm4, Lysmd3, Lyst, Lzic, Lztr1, Mad2l2, Maff, Magee1, Magoh, Magohb, Mall, Mamld1, Maob, Map1a, Map2, Map2k5, Map3k10, Map4k2,
Map7d2, Map7d3, Mapk15, Mapk1ip1l, Mapre3, Marchf10, Marchf8, Marchf9, Matcap2, Matk, Mblac1, Mbnl3, Mc5r, Mcm3, Mcm6, Mcmbp, Mcoln1, Mctp1, Mctp2, Mcts1, Mcts2, Me3, Med17, Med4, Meis3,
Mertk, Metrn, Mettl13, Mettl15, Mettl18, Mfap1a, Mfap1b, Mfn2, Mfsd2b, Mfsd6, Mgarp, Mgat5b, Mgmt, Mia2, Mib1, Micu1, Mid1, Mideas, Miga1, Minpp1, Mir100hg, Mir137, Mir1893, Mir194-2, Mir199a-2,
Mir199b, Mir200c, Mir207, Mir212, Mir2861, Mir3091, Mir34b, Mir375, Mir3960, Mir3968, Mir503hg, Mir5132, Mir5133, Mir574, Mir762, Mir99ahg, Mirlet7i, Mis18bp1, Mitf, Mkx, Mlh3, Mlkl, Mmadhc, Mmd2, Mme,
Mmp15, Mmp28, Mmp9, Mob2, Mob3a, Mob3c, Mok, Mospd3, Mpdz, Mpzl3, Mre11a, Mrgprf, Mroh5, Mrpl14, Mrpl16, Mrpl27, Mrpl42, Mrpl48, Mrpl9, Mrps17, Mrps6, Msh2, Msl3l2, Msrb3, Msx2,
Mtcl1, Mtcp1, Mtfp1, Mtfr2, Mtif2, Mtln, Mtmr7, Mtmr9, Mtrf1, Mtx3, Mybl2, Mycbpap, Myo3a, Myof, Myrip, N4bp2l1, Naa16, Naalad2, Naga, Naip2, Nanos1, Nap1l3, Napg, Nat8f4, Nav2,
Naxe, Nbea, Nck1, Nckap1l, Ncs1, Ndfip1, Drg1, Ndrg4, Ndufa10, Ndufa8, Ndufaf1, Ndufb10, Nebl, Nek4, Nelfa, Neto1, Neurl1a, Nfatc2, Nfatc2ip, Nfe2, Nfrkb, Nhej1, Nin, Nipal2, Nipal4,
Nipsnap1, Nkapl, Nkiras2, Nkx3-2, Nlgn1, Nlgn3, Nmb, Nmd3, Nme4, Nme5, Nme6, Nmnat2, Nmral1, Nmt2, Nmu, Nnmt, Noazfp, Nod1, Nol10, Nol3, Notch3, Nox4, Nphp1, Npl, Nqo1,
Nr1h4, Nr3c2, Nr4a1, Nrdc, Nrde2, Nrg2, Nrip2, Nrip3, Nrtn, Nsfl1c, Nsun3, Nt5c1a, Ntaq1, Ntf5, Ntn1, Nudcd1, Nudt14, Nudt18, Nup58, Nup62, Nup62cl, Nup98, Nusap1, Nvl, Nxpe3,
Nynrin, Ogdhl, Ogfod3, Olfml1, Olig1, Olig2, Onecut1, Onecut3, Oplah, Opn3, Oprd1, Or52n4, Orc6, Otc, Otud7a, Oxld1, P2rx1, P2ry14, P2ry2, P3h2, P4htm, Pabir2, Pabpc4l, Pacc1, Pacrgl,
Pacsin1, Paf1, Paip1, Paqr4, Paqr5, Paqr8, Parp1, Parp11, Parp2, Pawr, Pax3, Paxbp1, Pbk, Pbx2, Pbx4, Pcdhac2, Pcdhga10, Pcdhga5, Pcdhga6, Pcdhga7, Pcdhgb2, Pcdhgb6, Pcdhgb7, Pced1a, Pcgf6,
Pcmtd2, Pcnx2, Pcsk2, Pdcd1, Pdcd2, Pdcl3, Pde1b, Pde4dip, Pde6d, Pde7b, Pde8b, Pdha1, Pdik1l, Pdk4, Pdzd4, Pear1, Peg12, Peli3, Pelp1, Pex11a, Pex5l, Pfdn1, Pfkp, Pgap2, Pgbd1,
Pgbd5, Pgpep1l, Phax, Pheta1, Phf1, Phf19, Phf7, Phospho2, Phpt1, Pias4, Pigl, Pigo, Pih1d1, Pik3ap1, Pim1, Pitx2, Pkd1l3, Pkd2l2, Pkdrej, Pkhd1l1, Pkp1, Pla2g7, Plat, Plcg1, Plcl1,
Pld1, Plekhd1os, Plekhm1, Plin5, Pllp, Plpp4, Plpp7, Plppr5, Plscr3, Plxdc2, Pnliprp2, Pnma8b, Pnp2, Poglut1, Poglut2, Pola1, Poldip2, Rpa2, Polr2e, Polr2f, Polr2i, Polr3b, Polr3gl, Pomk, Pon3,
Pop5, Pop7, Pou2f3, Ppcs, Ppfia2, Ppig, Ppm1e, Ppm1g, Ppp1r10, Ppp1r14a, Ppp1r14d, Ppp1r16a, Ppp1r36, Ppp1r3f, Ppp1r42, Ppp4r4, Ppp6r1, Pramel12, Prdm15, Prelid2, Prickle2, Prim1, Prkag3, Prkar1a, Prkra,
Prob1, Proc, Prokr1, Prorp, Prpf18, Prpf3, Prpf40a, Prpf40b, Prr14, Prr15, Prr16, Prrx2, Prss32, Prss41, Psen1, Pskh1, Psma5, Psmc5, Psmd12, Psmd4, Psmd6, Psme3, Psmg1, Psmg3, Ptchd1,
Ptdss2, Ptges3l, Pgf, Ptgfr, Ptgfrn, Ptgs2, Ptpmt1, Ptpn21, Lars1, Ptpru, Pts, Pxmp2, Pxmp4, Pycr1, Pygb, Pygo2, Pym1, Pyroxd1, Qrfp, Rab13, Rab19, Rab20, Rab25, Rab27a, Rab29, Rab33a,
Rab39b, Rab3d, Rab3gap2, Rab3ip, Rab40b, Rab42, Rab5c, Rab6b, Rab9b, Rabggta, Rack1, Rad51ap1, Rad51ap2, Rad9a, Radx, Raet1a, Ralgapa2, Ramp3, Rap1gap, Rap1gap2, Rap2c, Rasa2, Rasgrf1, Rasgrf2, Rasl10a,
Rasl11b, Rassf6, Rbak, Rbakdn, Rbfa, Rbm11, Rbm12b2, Rbm15b, Rbm18, Rbm22, Rbm3os, Rbm48, Rbsn, Rce1, Rcor3, Rdh11, Rdh12, Reps2, Rer1, Rev1, Rflna, Rgl3, Rgma, Rgs22, Rgs4,
Rhbdl1, Rhbdl2, Rhbg, Rhpn1, Ric3, Rilpl1, Rilpl2, Rimklb, Rims1, Rims4, Rin1, Riok1, Riok3, Ripk2, Rmnd5b, Rnaseh2b, Rnf113a1, Rnf141, Rnf144a, Rnf182, Rnf217, Rnf39, Robo4, Romo1, Ror2, Rora,
Rorb, Rpe, Rpl22, Rprm, Rps23rg1, Rps6ka5, Rps6kb2, Rps6kc1, Rpusd3, Rragb, Rreb1, Rrp36, Rsad1, Rsph3b, Rtkn2, Rtl8b, Rtn4rl1, Rubcnl, Rusc1, Rwdd3, Rxylt1, Sack1d, Samd10, Samd12, Samd14,
Sardh, Sash3, Sbspon, Scamp1, Scara3, Scg5, Scml2, Scnn1g, Sco2, Scoc, Scrn2, Sdc2, Sec13, Sec22c, Sec24b, Selenbp1, Sema3c, Sema4d, Sema6a, Sepsecs, Serf1, Serinc5, Serpinb6b, Serpinb9, Serpine1,
Sertad3, Wbp4, Sfrp4, Sgcd, Sgk1, Sgms1os1, Sgpp2, Sgta, Sh2b2, Sh2b3, Sh3bgr, Sh3bgrl2, Sh3bp4, Sh3bp5, Sh3glb2, Sh3pxd2a, Shcbp1, Shcbp1l, Shisa5, Shisa7, Shisal2a, Shisal2b, Shoc2, Shpk, Shroom3,
Siah2, Sigirr, Siglecg, Sim2, Six3, Slamf1, Slc13a5, Slc14a1, Slc16a12, Slc16a6, Slc17a7, Slc17a9, Slc19a3, Slc22a5, Slc25a17, Slc25a27, Slc25a4, Slc25a53, Slc29a1, Slc29a3, Slc2a10, Slc2a4, Slc2a7, Slc2a8, Slc33a2,
Slc35b2, Slc35e2, Slc35f3, Slc36a4, Nat2, Sat2, Slc38a6, Slc38a7, Slc38a9, Slc39a4, Slc41a1, Slc41a2, Slc43a3, Slc49a3, Slc51b, Slc5a11, Slc5a3, Slc60a2-ps2, Slc67a1, Slc67a2, Slc6a7, Slc75a1, Slc7a11, Slc7a4, Slc7a8,
Slc9a2, Slc9a3, Slc9a7, Slc9b2, Slfn2, Slfn9, Slitrk3, Slitrk6, Smarca5-ps, Smarcad1, Smarcd1, Smg6, Smim10l2a, Smim30, Smim33, Smim43, Smim7, Smim8, Smkr1-ps, Smug1, Smyd3, Snai1, Snap25, Snap47, Snapc2,
Snapin, Snhg11, Snhg17, Snhg4, Snhg7, Snora78, Snord104, Snord12, Snord49b, Snord55, Snph, Snrnp35, Sntg1, Snx17, Snx19, Snx21, Snx22, Socs5, Sorcs2, Sowahd, Sox12, Sox7, Sp9, Spaar, Spag1,
Spag6, Spag8, Spart, Spata2l, Spata7, Spc24, Spdya, Specc1, Spef1, Spef2, Sppl2a, Spry4, Spryd4, Sptlc1, Sptlc2, Srebf1, Srek1ip1, Srgap1, Srprb, Ssh2, Ssr2, Ssr3, St3gal3, St6galnac3, St6galnac5,
St7, Stam2, Stap1, Stard13, Stat2, Steap4, Stk26, Stk39, Stn1, Stox1, Stra6l, Stt3b, Stub1, Stx11, Stx17, Sugp2, Sult1a1, Sun2, Surf1, Surf2, Surf6, Sv2a, Sv2c, Syn1, Sync,
Syndig1l, Synj1, Syt15, Syt16, Syt2, Sytl1, Tac1, Tacc2, Taf6, Tagln3, Tal1, Tbc1d13, Tbcb, Tbce, Tbl2, Tbx20, Tbx3os2, Tbxa2r, Tcaf1, Tcaf2, Tceal5, Tctn3, Tead4, Tenm4, Terb1,
Terc, Tert, Tex2, Tex26, Tex9, Tfap2c, Tfb1m, Tfpi2, Tfpt, Tgfbr1, Tgm1, Themis2, Themis3, Thoc6, Thtpa, Thumpd1, Tial1, Ticam2, Tifa, Tigd3, Timm29, Tjp1, Tldc2, Tle2, Tll1,
Tll2, Tlr2, Tlr4, Tlr5, Tma16, Tmbim4, Tmed4, Tmed8, Tmem108, Tmem116, Tmem119, Tmem121b, Tmem129, Tmem130, Tmem131, Tmem132a, Tmem132e, Tmem14a, Tmem151a, Tmem170, Tmem170b, Tmem184c, Tmem196, Tmem204, Tmem214,
Tmem221, Tmem256, Tmem26, Tmem37, Tmem43, Tmem50a, Tmem52, Tmem53, Tmem62, Tmem64, Tmem68, Tmem74, Tmem9b, Tnfaip2, Tnfaip6, Tnfaip8l2, Tnfaip8l3, Tnfrsf14, Tnfrsf18, Tnfrsf22, Tnfsf15, Tnfsf9, Tnip1, Tnrc6b, Tnrc6c,
Toe1, Tom1l1, Tomm20l, Tomt, Top2a, Tor1b, Tpcn2, Tpd52l2, Tradd, Tram1l1, Trappc3, Trappc6a, Trdmt1, Trf, Trim28, Trim36, Trim71, Trim9, Trio, Trmt10b, Trmt2b, Trp53bp1, Trp53i13, Trps1, Trpv3,
Tsc1, Tshz2, Tsn, Tspan14, Tspan18, Tspan2, Tspan31, Tspyl2, Ttc1, Ttc21b, Ttf2, Ttll3, Ttll9, Tuba8, Tube1, Tubgcp3, Tug1, Tvp23a, Txndc11, Tyrobp, Uaca, Uba2, Uba6, Ube2a, Ube2ql1,
Ube3d, Uba52, Ubr4, Ufsp1, Uggt2, Ugt2b34, Ugt8a, Uhrf2, Umps, Unc119, Unk, Upb1, Uqcc1, Uqcc2, Urah, Ush1g, Usp1, Usp10, Usp15, Usp3, Usp31, Ust, Uvssa, Vac14, Vamp4,
Vangl2, Vat1, Vcf2, Vezt, Vgll2, Vps13a, Vps28, Vps37c, Vps51, Vps54, Vps72, Vrk3, Vstm2a, Vta1, Vti1a, Wac, Washc5, Wbp2, Wdfy3, Wdr12, Wdr31, Wdr46, Wdr54, Wdr91, Wnk2,
Wnt10a, Wnt11, Wnt2, Wnt7b, Wnt9a, Xpnpep3, Xpo1, Xpo5, Xpo6, Xrn2, Yap1, Ydjc, Yju2, Yju2b, Ypel1, Ypel3, Ythdc1, Ythdc2, Ywhaq, Zap70, Zbed3, Zbtb14, Zbtb21, Zbtb43, Zbtb45,
Zbtb46, Zc3h11a, Zc3h12d, Zc3hc1, Zdhhc1, Zdhhc7, Zfhx2, Zfp1008, Zfp108, Zfp109, Zfp11, Zfp142, Zfp184, Zfp229, Zfp239, Zfp24, Zfp28, Zfp286, Zfp316, Zfp322a, Zfp334, Zfp354a, Zfp354c, Zfp366, Zfp369,
Zfp383, Zfp385a, Zfp385b, Zfp389, Zfp410, Zfp414, Zfp451, Zfp454, Zfp458, Zfp459, Zfp473, Zfp512, Zfp512b, Zfp553, Zfp558, Zfp563, Zfp572, Zfp575, Zfp59, Zfp607a, Zfp612, Zfp619, Zfp637, Zfp641, Zfp65,
Zfp661, Zfp697, Zfp709, Zfp712, Zfp729a, Zfp738, Zfp760, Zfp768, Zfp770, Zfp784, Zfp786, Zfp799, Zfp810, Zfp82, Zfp820, Zfp850, Zfp872, Zfp879, Zfp93, Zfp935, Zfp938, Zfp939, Zfp940, Zfp945, Zfp948,
Zfp953, Zfp963, Zfp964, Zfp975, Zfp983, Zfp994, Zfr2, Zfx, Zfyve28, Zkscan16, Zkscan2, Zkscan5, Zkscan6, Zmym4, Zmynd15, Znhit3, Znrd2, Zranb2, Zscan26, Zswim5, Zswim9, Zup1, Zyg11a

Gene set: H3K4me3 small intestine mm9
